multi-eIF complex
Dictyostelium discoideum, Gene Ontology annotations

A multifactor complex composed of multiple translation initiation factors and the initiatior tRNAiMet, which is ready to bind to the small (40S) ribosome to form the 43S preinitiation complex. In S. cerevisiae, this complex is composed of eIF1, eIF2, eIF3, and eIF5.

Identifier: GO:0043614
Synonyms: multifactor translation initiation factor (eIF) complex
Parent terms: is a ribonucleoprotein complex; part of cytoplasm
Aspect: cellular component
Evidence codes: ISS sequence or structural similarity

Genes annotated directly (1):
- eIF1 (eukaryotic translation initiation factor 1): part of, ISS
